Organism: Rattus norvegicus
Source: Rat Genome Database disease ontology annotations
Evidence codes: ISO sequence orthology

Genes annotated directly (1):
- Gata1 (GATA binding protein 1): ISO from CTD; ISO from OMIM; ISO PMID:14636651; 2 more

Disease: transient myeloproliferative syndrome
A myeloproliferative neoplasm characterized by leukocytosis in newborns with Down syndrome.
Identifier: DOID:0060888
Synonyms: MST; TAM; transient abnormal myelopoiesis; transient leukemia; transient leukemia of Down syndrome; transient myeloproliferative disease
Parent terms: is a Down syndrome; is a myeloproliferative neoplasm; is a Leukemoid Reaction
